# L-glutamate biosynthetic process

Organism: Danio rerio
Source: Gene Ontology annotations
Aspect: biological process
Evidence codes: IMP mutant phenotype

The chemical reactions and pathways resulting in the formation of L-glutamate, the L enantiomer anion of 2-aminopentanedioic acid.

Genes annotated directly (1):
- pnpo (pyridoxamine 5'-phosphate oxidase): involved in, IMP PMID:31759955

Identifier: GO:0097054
Synonyms: L-glutamate anabolism; L-glutamate biosynthesis; L-glutamate formation; L-glutamate synthesis
Parent terms: is a glutamate metabolic process; is a glutamate family amino acid biosynthetic process; is a dicarboxylic acid biosynthetic process
